Organism: Homo sapiens
Source: Enrichr library Rummagene transcription factors
Set type: gene sets mined from supplementary tables of open-access papers
Resource: https://rummagene.com/

Genes (952):
ABCA12, ABCB5, ABHD5, ABLIM1, ACOT11, ACSF3, ACTBL2, ACYP2, ADAMTS2, ADAMTSL2, ADARB2, ADCYAP1R1, ADGRB2, ADGRB3, ADGRF1, ADGRL3, ADRA1A, ADRA2A, AGAP1, AGTPBP1, AIFM1, AKAP6, ALCAM, ALDH1A3, ALDH1B1,
ALDH8A1, ALG12, ALK, ALX3, AMER3, AMPD2, ANKH, ANKRD46, ANKRD50, ANKRD55, ANKRD7, ANO3, ANO5, ANPEP, AP5S1, APCDD1, APLNR, APOB, APOL1, APOL2, APP, AQP6, ARC, ARF6, ARHGAP12,
ARHGAP36, ARID1B, ARL1, ARL4C, ARMC9, ASAP1, ASB6, ASB7, ASS1, ATAD2B, ATE1, ATG13, ATOX1, ATP11B, ATP6V1C1, ATRNL1, B3GALT1, B3GALT5, B3GNT3, BANP, BATF3, BCL2L14, BCOR, BET1, BICD1,
BIN1, BMPER, BMS1, BOC, BORA, BRD4, BRD7, BRINP3, BRPF1, BTBD3, BUD13, C1QL3, C1QTNF4, C1QTNF7, C6, CABLES1, CACNA2D3, CACNA2D4, CACUL1, CADM1, CALD1, CALML3, CAPN13, CASP12, CAT,
CBLB, CCDC182, CCDC190, CCDC33, CCDC34, CCDC71L, CCDC88A, CCND1, CCNH, CCR7, CCSER1, CCSER2, CCT6B, CD180, CD248, CD300E, CD47, CDC42EP3, CDH11, CDH17, CDH5, CDH7, CDH8, CDHR3, CDK5RAP3,
CDKN2AIP, CDKN3, CDON, CELA3A, CELA3B, CELF6, CENPW, CEP162, CEP44, CES5A, CETN3, CHCHD3, CHD6, CHGA, CHL1, CHRAC1, CHRM2, CHRM3, CHRNA1, CHRNA9, CHRNB4, CHST12, CHST15, CHST9, CLINT1,
CLMP, CLSTN2, CMKLR1, CMPK2, CMSS1, CNEP1R1, CNKSR3, CNMD, CNNM1, CNTLN, CNTN6, CNTNAP5, COBL, COBLL1, COL1A1, COL1A2, COL22A1, COL5A1, COL6A2, COL6A3, COL6A6, COLQ, COMMD9, COX7A2L, COXFA4,
CPB1, CPEB2, CPLX2, CPNE8, CRABP1, CRABP2, CRACD, CREB1, CRIP2, CRISPLD1, CRISPLD2, CRY1, CRYBA2, CRYGS, CSNK1G3, CTDP1, CUX1, CXCR4, CYP26B1, CYRIA, DACH1, DACT1, DAND5, DCAF4, DCAF4L1,
DCAF4L2, DCLRE1A, DCN, DCSTAMP, DCTD, DDX18, DDX25, DDX6, DEFB136, DEPDC1, DERL3, DGKB, DHFR, DHFR2, DHX40, DIO3, DISP3, DKK2, DMAC1, DMRTA2, DNAJB12, DNAJB6, DNAJC1, DNMT3A, DOCK6,
DOK2, DOK4, DOK5, DPT, DPYD, DRGX, DTNBP1, DTWD1, DUSP10, DUSP26, DUSP7, E2F1, E2F6, ECRG4, EDN2, EDN3, EDNRA, EFR3A, EGF, EGLN3, EHBP1, EIF2S2, EIF3H, ELAC2, ELAVL4,
ELN, EMILIN1, EML4, EML6, EPAS1, EPHB3, ESRRB, ESRRG, ETAA1, ETNK1, ETS1, ETS2, ETV1, EXOSC8, EXTL3, EYA1, FABP5, FABP5P3, FABP6, FAM124A, FAM135B, FAM171A1, FAM181B, FAM193A, FAM204A,
FAM222A, FAM76B, FAM89A, FAM91A1, FAR2, FASLG, FAT3, FBXL7, FGD2, FGD4, FGF18, FGF23, FGFR2, FGL1, FHIT, FIGN, FMN1, FNDC1, FOXB1, FOXD1, FOXI1, FOXI3, FOXL1, FOXO1, FOXP4,
FRAS1, FRMD4B, FRZB, FSCN1, FSHR, FSTL4, FXYD4, FZD1, FZD7, GAB1, GABRP, GADD45A, GAL, GAL3ST1, GALNT2, GAP43, GAPVD1, GAREM1, GARIN4, GATA3, GBE1, GCH1, GDAP2, GDF10, GFRA2,
GFRA3, GGT7, GHITM, GJA4, GLI2, GLRX3, GLT8D2, GNAI1, GNG8, GOLGA7, GOT2, GPAM, GPC1, GPR12, GPR155, GPR84, GRAMD4, GREM2, GRIA3, GRIA4, GRIK2, GSE1, GYPC, HAAO, HACE1,
HADH, HAND1, HAND2, HAS2, HCN4, HDGFL1, HES1, HEYL, HGD, HGF, HHAT, HHIPL2, HIBADH, HPCAL1, HS3ST2, HS3ST3A1, HS3ST5, HS6ST1, HS6ST2, HSD17B3, HSPA4, HTATIP2, HTR2A, ICA1, ICE1,
ICOS, ID1, IDH2, IER2, IER5, IFI44, IGFBP4, IGFBP5, IGFBP7, IGLL1, IGLL5, IGSF21, IL10, IL1R1, IMMP2L, INSIG1, IRF2BP2, IRX3, ISL1, ISLR2, ITGB6, ITPR3, JCAD, JDP2, JPH2,
JPH3, JUNB, KCNA5, KCNG1, KCNH1, KCNH2, KCNJ12, KCNJ18, KCNK9, KCNS3, KCNU1, KCTD12, KCTD15, KCTD16, KCTD7, KDR, KIAA0930, KIAA1614, KICS2, KIF16B, KIF26A, KLF11, KLF13, KLF4, KLF6,
KLHL23, KLHL26, KLHL29, KLHL42, KLHL6, KRR1, KRT19, KRT80, L1TD1, LACTB, LAPTM4A, LARS2, LCORL, LCTL, LDAH, LEP, LGALS3, LGALS3BP, LGI1, LHCGR, LIN9, LIPG, LITAF, LMBRD1, LMX1B,
LNPK, LRATD1, LRFN2, LRP1B, LRP8, LRRC32, LRRC4C, LRRC55, LRRN1, LRRN2, LSM5, LYST, LYZL1, LYZL2, MAB21L4, MAGI1, MAMDC2, MAP10, MAP1B, MAP3K1, MAP4K4, MAP9, MAPRE2, MARCKS, MAST2,
MB, MBL2, MC4R, MCTP2, MDK, MDM4, MED4, MEF2D, MEIOC, MEIS2, MEPE, METRNL, MEX3B, MFAP4, MFN2, MGMT, MID1IP1, MKI67, MLLT11, MMAB, MMD, MMP19, MMP28, MN1, MPC1,
MPDZ, MRM1, MROH5, MRPL33, MRPL34, MRPL46, MRPL58, MSX1, MTERF1, MTHFS, MTURN, MUSK, MVK, MYCN, MYH10, MYLK3, MYOD1, MYT1L, N4BP1, NABP1, NADK, NAIF1, NANOS1, NCAM1, NCK2,
NCKAP5, NCOR2, NCS1, NDFIP1, NDUFB4, NEBL, NECTIN1, NECTIN3, NEK2, NEUROD1, NFIA, NFIB, NGF, NID2, NMNAT3, NOCT, NOS1, NOTUM, NPL, NPPA, NPPB, NPTX2, NPY, NPY2R, NR1D2,
NR2F6, NR5A2, NRBF2, NRCAM, NRSN1, NRXN1, NSG2, NSMAF, NT5C1A, NT5C1B, NT5C1B-RDH14, NTM, NTN3, NTPCR, NUBP1, NUCKS1, NUFIP2, NUP42, ODC1, OGDH, OGFRL1, OPRM1, ORC5, OTOL1, OTOS,
OTULINL, OXTR, P2RY6, PABPC4L, PACSIN3, PAMR1, PANK3, PAPSS1, PARP16, PAX3, PCBD1, PCBP4, PCDH18, PCDH9, PCGF1, PCSK1, PDCD6IP, PDE3A, PDGFRA, PDGFRB, PDHA2, PDIA6, PDZD2, PEDS1, PEDS1-UBE2V1,
PFKFB3, PGBD5, PGF, PGRMC2, PHLDA1, PHLDB1, PHYHIPL, PIF1, PIK3R1, PITRM1, PKDCC, PKHD1, PKP1, PLA2G4A, PLCD4, PLD5, PLEC, PLET1, PLP1, PLPP3, PLPP4, PLXNA2, PLXNC1, PMEPA1, POM121L12,
POMGNT2, POPDC2, PPFIBP1, PPIF, PPP1CB, PPP1R37, PPP1R3B, PPP2R3A, PPP4R1, PRDM1, PRDM8, PRELID3A, PRELP, PREX1, PRL, PRLHR, PRMT6, PROM1, PROX2, PRP4K, PRPF38B, PRPSAP1, PRR16, PRRT4, PRSS38,
PRTG, PSD3, PSMC3, PSMG1, PTCH1, PTER, PTGFRN, PTGIR, PTH2R, PTPRM, PTPRO, PTPRR, PTPRU, PXDN, PXYLP1, PYGO1, QKI, QPCT, RAB28, RAB37, RAB3IL1, RAB4A, RAD51AP1, RANBP2, RAPGEF3,
RARA, RARB, RASD2, RASEF, RASL11B, RBM17, RBM38, RBM43, RBMS1, RBMXL2, RBPMS, RCOR3, REEP3, REG3G, RET, RFTN1, RGMA, RGS1, RGS17, RGS3, RHCG, RHOB, RHOU, RHPN1, RIC3,
RIMBP2, RIN2, RMDN3, RMI1, RMI2, RNF150, RNF19B, RNF34, RPL38, RPL39, RUNX1T1, RXFP2, RXRA, RYBP, SACS, SAMD4A, SATB1, SCAF8, SCARF2, SCGB1A1, SCOC, SCRG1, SDC1, SDK1, SDK2,
SEC14L1, SEC16B, SEC61G, SELENOK, SEMA3C, SEMA3D, SEMA3F, SERPINH1, SERTM1, SESN3, SFRP1, SFSWAP, SGIP1, SGO1, SH3BGRL2, SH3PXD2B, SH3RF3, SHANK2, SHD, SHISA3, SHQ1, SIAH3, SIPA1L2, SIX2, SIX5,
SLC10A4, SLC13A1, SLC26A7, SLC30A5, SLC31A2, SLC32A1, SLC38A1, SLC39A11, SLC45A4, SLC6A15, SLC6A2, SLC6A20, SLC7A1, SLC7A14, SLC8A1, SLITRK6, SMAD6, SMARCA2, SMARCE1, SMIM20, SMOC2, SMYD2, SNAI2, SNRK, SNRNP35,
SNTB1, SORCS1, SORCS3, SORL1, SOX11, SOX14, SOX9, SPARC, SPATA31D1, SPEG, SPRED2, SPTSSA, SQOR, SRC, SRD5A3, SREK1, SRFBP1, SRP9, SRRM1, SRSF6, SS18, SSUH2, ST6GAL2, STAT1, STC2,
STIM2, STK24, STK31, STMN2, STRA8, STT3B, STX18, SULF2, SVIL, SVOPL, SYF2, SYNPO, SYPL1, SYT16, SYT4, SYT8, TAC3, TANK, TAS1R2, TBC1D2, TBC1D21, TBK1, TBX3, TCF4, TCF7,
TDRKH, TECRL, TENM4, TENT5C, TEX101, TEX44, TFCP2L1, TGFBI, TGFBR2, TGM2, THUMPD2, THY1, TIMM22, TIMP2, TLE1, TLE3, TLE4, TLK2, TLR4, TMCO5A, TMEM100, TMEM101, TMEM106B, TMEM106C, TMEM11,
TMEM130, TMEM132C, TMEM132E, TMEM144, TMEM18, TMEM209, TMEM229A, TMEM250, TMEM38B, TMEM64, TMPRSS5, TMX1, TNFRSF19, TNFSF18, TNNT2, TNP1, TNS3, TOB1, TOM1L1, TOP1, TPM1, TREH, TRHDE, TRIB2, TRIM2,
TRIM29, TRIM36, TRIM59, TRPS1, TSHZ2, TSHZ3, TSKU, TSN, TSPAN12, TSPAN18, TSPAN8, TTC8, TUBA3C, TUBA3D, TWF2, TXNRD1, UACA, UBE2E2, UBE2F, UBIAD1, UGT3A1, UGT3A2, ULK1, UNC5CL, URB2,
URI1, USH2A, USP1, USP25, USP3, USP31, USP46, UTP18, UTRN, VASN, VAV3, VIP, VIPR2, VPS13C, VSTM2A, VSTM2L, VWA5B2, WDR26, WIPF3, WIPI2, WNK2, WNT10A, WNT11, WNT5A, XKR9,
XPR1, XRCC2, XYLT1, ZBTB18, ZBTB40, ZBTB7C, ZBTB8B, ZC3H12C, ZDHHC7, ZFAT, ZFHX3, ZFP36L2, ZFP64, ZFR, ZFR2, ZHX2, ZNF281, ZNF395, ZNF397, ZNF438, ZNF449, ZNF469, ZNF536, ZNF608, ZNF703,
ZNF704, ZPLD1

Set: PMC8283158-mmc2.xlsx-TCF4 ChIP-symbol TCF4
Study: PMC8283158
